Organism: Drosophila melanogaster
Source: FlyEnrichr library GO Biological Process 2018
Set type: genes annotated to a Gene Ontology biological process

Genes (13):
- CG10339 (uncharacterized protein)
- cin (cinnamon)
- Fur1 (Furin 1)
- Gli (Gliotactin)
- Neto (Neuropilin and tolloid-like)
- Nlg1 (Neuroligin 1)
- Nlg2 (Neuroligin 2)
- Nlg3 (Neuroligin 3)
- Nlg4 (Neuroligin 4)
- pod1 (pod1 coronin)
- Smn (survival motor neuron)
- Ten-a (Tenascin accessory)
- Ten-m (Tenascin major)

Gene list: postsynaptic membrane organization (GO:0001941)
